Gene list: OELE
Species: Homo sapiens
Database: Harmonizome dataset CCLE Cell Line Gene Expression Profiles
Description: cell line derived from ovary (Cancer Cell Line Encyclopedia)
Set type: cell line
Association: gene-cell line associations by differential expression of gene across cell lines
Measurement: gene expression by microarray

High expression (285):
AOC4P, MT4, TUT1, RACGAP1P1, SPACA4, NECTIN3-AS1, UROC1, SUN5, FDPS, OR2C1, CBY1, RPL13A, LURAP1, LOC653160, PCSK9, CES4A, CHRNG, VRTN, DRD4, LINGO3, TRARG1, NNMT, FADS2, CHIT1, RTEL1-TNFRSF6B,
ARMC5, KCNIP3, LIM2, LOC100506175, INSIG1, SSPOP, TSPAN9, XPC, NTN3, SNPH, DZIP1L, MECR, CEMP1, LOC171391, ESPNL, ITIH1, CLCN6, MGC15885, EVC, PRSS50, THRAP3, MFSD6L, WDR6, CAMKK1, LOC255654,
LOC100128374, ACAT2, CHTF18, MADCAM1, PGLYRP1, TMEM42, PER1, NPFFR1, SCUBE1, ZC3H7B, HSD11B1, LINC00523, IGHV3-7, GAS2L2, KHDC3L, CIDEA, LOC146513, FASN, FFAR1, SPAG7, HSPA12B, OBP2B, GRM4, ZHX3, A4GALT,
SHMT1, TNFSF4, DHCR24, TEX44, ANKRD24, LPO, C1QA, FUT5, SLC6A6, LINC00028, MYH13, GJC2, TRPA1, MRNIP, EVX1, KIAA1614, ST6GALNAC6, FLJ40288, SYNGAP1, CXCL9, COL20A1, TPD52L3, LRRC71, TBX4, MIR3936HG,
CES1P1, HGFAC, SLC9A3, VWA5B1, SPPL2C, IQCC, SENP3, FLJ35816, TYRO3P, TCF25, CPNE6, ADGB, PDILT, ACTG1, SLC6A11, CYP2W1, IGHV4-34, TMEM160, IL17B, COL4A4, PCDHA5, POU3F3, TRPV5, NEUROG1, SLC6A7,
GNAT1, ACO1, PROP1, CACNA1F, LAPTM4B, FBXL9P, SNORA71B, IDI1, MSI1, SCAP, FOXP3, LOC100128554, WDR54, MIRLET7BHG, LRRC36, APOA5, SLC25A47, RHOT2, DNAAF8, DCBLD2, LHB, CLCN1, ARRDC1-AS1, POLL, ERG28,
SLC22A7, MVK, PNPLA5, KIFC3, MYL10, EPX, NLRP6, ACTRT2, ELMOD3, OPN1SW, ACTR1B, PPY2P, CNMD, GAS6, KCNJ15, GABBR2, ANKS3, FGF8, FAM151A, E4F1, ZBTB20-AS1, GJA8, GPHA2, KRTAP4-5, PIGQ,
NYX, CHRNE, NISCH, GAS8-AS1, KRT3, LOC100506470, TMEM25, ARVCF, MT1F, CUL9, LINC00851, SHBG, EXOC3L1, WDR91, IL34, POU5F1P3, SLC26A1, TREH, CDHR1, SLC6A17, KRT85, PRDM8, DCAF12L1, NGB, PLEKHN1,
AA06, MRGPRG-AS1, HYAL2, FGF21, PDE6G, CFAP410, DUOXA2, HNRNPH3, CCIN, SLC22A31, LCNL1, POMGNT2, GRK1, CDH16, KCTD17, DYRK1B, F11, TMEM129, BOLL, RHD, ACER1, TPSD1, LRRC45, TPT1, NEUROG3,
VCAM1, ZSCAN10, SCGB2B2, CDH15, TEDC1, STAB2, GZMM, LHX5, PPP1R3F, AASDH, CLCNKB, PRPH2, SH2B1, RARRES2, MYH9, GIPC3, LINC01599, SHH, EFEMP1, DRC11, NDUFAF1, NEUROD2, IHO1, SEPTIN4, SLC13A2,
GLTPD2, NPR2, CDHR2, OR3A3, HTRA1, IGFALS, LYNX1, SPON1, STGC3, LTBP1, CDRT15L2, GCNT1, MSMO1, PLD2, GAA, EMX2, RBPJL, NAT14, PLEKHA4, C16orf86, VARS2, TRIM17, SPEG, GDF2, KCNJ16,
MT1M, PDX1, COQ2, GIT1, KRT79, EVC2, TFCP2L1, NPHS1, TMEM151A, BARHL1

Low expression (316):
KRT24 CC2D2B LOC100505609 TFAP4 HTN3 KCNU1 AHI1-DT LATS1 ATP12A LOC100130705 FLG ZNF547 UGT3A1 LOC644794 DMPK PCAT4 ANAPC2 ISL2 LOC100507468 H2BC7 TSACC H2BC6 GABRR1 EXD1 AMPH
CNOT3 PLAGL2 LRRTM4 ALG10 MANEAL CFAP57 NWD2 LOC1720 YTHDF3 C3orf49 UGT2B15 RTL9 KLHL11 BRAF ZNF652 STRN4 PCDHB4 C2CD4A WNT2 RAET1E PMCHL1 CYP27B1 DUSP28 SLC14A2 TRMT9B
PARP15 FMR1NB MEIG1 PRMT5-AS1 SERPINB4 CX3CR1 IL5RA LNP1 CSN1S2AP ZPBP2 IL2RA SWT1 LINGO2 SPAG6 ADGRG7 TAS2R50 SHKBP1 COX8C RNF32 NR1D1 CBX4 SCML2 C17orf100 ROBO2 CNNM1
CACNB4 ZNF560 SERPINB2 TRAPPC1 DLX2 SAMD1 KCND2 ATE1 SFRP4 MYOM2 KRTAP4-1 GATAD2B PLA2G4C ARFIP2 ZDHHC11 TRIR PCSK1 PCDHB9 LARP1 DCDC1 TAF6 PAQR9 ZC3H13 SPAST FRS2
HIPK3 ZNF565 ZBTB26 VCF1 ISG20L2 CCNYL2 LYSMD1 FLJ37201 PLA2G10 ERI3 GLB1L3 ST20-AS1 TRAV12-1 GTF2I LOC286149 LOC100506476 LOC100506713 NECAB1 MNX1 FIZ1 HDAC9 PPP1R11 TP63 PHYHIPL C1D
TMEM196 CNKSR2 LOC400655 LINC00174 TIGD6 ZNF174 LRRC39 CCDC62 NKX2-3 KBTBD2 ADIPOR1 CIDEB MAZ FLJ31104 CFL1 TRIM69 BANF1 RPTOR DDX59 FLCN SPAG5-AS1 NCOA2 PNLIPRP2 IPCEF1 C3orf70
PLXDC1 CYSLTR2 SNX27 MAP3K2 LOC100506473 PRELID3B PDE5A AACSP1 SNORC ARL5B TRAT1 C1orf56 USP34 ZBED8L ZNF706 KANSL1-AS1 CCNB3 IPO13 GRPEL2 LRRC72 AGXT2 LOC100506082 CCDC140 CDV3 BTK
PLCXD3 ZNF385A SKIL CALCOCO1 BTF3L4 NYAP1 UTP25 FOXN1 MORC1 ITGAM TRMT10A TRAPPC13 CBLL1 SF3B4 PPP1R12B GCNT4 DNM3 RFX6 RSPO2 NRN1 LOC100130331 FOLH1 BLOC1S1 STEEP1 LINC00330
EIF1AY LOC339568 EGFEM1P SCYL2 PCGF1 STX19 PKM ZIC3 SELE ZMYM6 OR5K1 SLAMF6 ASPSCR1 ZC3H3 RUNDC3B TEX15 H2BC12 MYCL ST18 MARCHF11 IKZF5 IFT70A STAG3 CD96 CYCS
SLC39A9 TAS2R40 LINC02909 CD1E HPGDS ENKUR CLEC4E HORMAD2 FOLR2 TVP23A ANKRD34A LOC643072 IYD EEFSEC CD160 SRPRA OR8B8 PHF12 COP1 ENTPD5 RMST SOST ZNF124 LOC100506725 LOC145783
ZMYND8 HECTD3 STATH FBXW11 VAC14 BTBD2 FUT9 LOC100505666 MAEL KCTD13 H2BC17 TDRD1 IRF2BP1 SMG7 BSN-DT PCIF1 ZNF213 AKT1S1 YWHAE FMN1 IQCF4P H2BC21 GFM1 PPP1R36 LRSAM1
SP1 DEFB129 TBCEL MINAR1 BLOC1S3 DNAL1 MDGA2 PRLR CDH17 HRK AURKC GABRG1 LOC401068 ZNF471 PATL1 ASB14 PCDHGB6 ZFAND2A OGN KLRD1 CCDC141 KDM1B TAAR3P STX5 DNAJB7
PANK3 DDX3Y LOC285627 EXOC3-AS1 ACOXL COG3 LMNTD1 FGD5 LOC100506827 SMARCD1 ZNRF2 LOC340017 HIC2 CPN1 LINC00320 LINC01465
